Organism: Caenorhabditis elegans
Source: Alliance of Genome Resources disease annotations
Evidence codes: IEA electronic annotation

Associated genes (2):
- zmp-5 (Peptidase metallopeptidase domain-containing protein): marker via orthology, IEA based on MMP1 (Hsa), MMP2 (Hsa), MMP3 (Hsa)
- zmp-6 (Peptidase metallopeptidase domain-containing protein): marker via orthology, IEA based on MMP3 (Hsa)

Disease: immunoglobulin light chain amyloidosis
An amyloidosis that is characterized by misfolded and aggregated amyloidogenic immunoglobulin light chains produced by marrow clonal plasma cells.
Identifier: DOID:0080933
Synonyms: AL amyloidosis; light chain amyloidosis; Primary AL amyloidosis; primary amyloid; Primary Amyloidosis; Primary systemic AL amyloidosis
Parent terms: is a heart disease; is a liver disease; is a kidney disease; is a inherited metabolic disorder; is a amyloidoma; is a amyloidosis
